# C17orf99

Organism: Homo sapiens
Source: miEAA, miRTarBase mature

microRNAs (12):
- hsa-miR-129-5p
- hsa-miR-2113
- hsa-miR-2278
- hsa-miR-31-5p
- hsa-miR-335-5p
- hsa-miR-3688-5p
- hsa-miR-4474-3p
- hsa-miR-5010-3p
- hsa-miR-6809-5p
- hsa-miR-6832-3p
- hsa-miR-7108-5p
- hsa-miR-891a-3p
